Organism: Drosophila melanogaster
Source: FlyBase phenotype annotations (phenotypic class, or the anatomical structure affected)

Genes whose perturbation gives this phenotype (23):
- alpha-Spec (alpha Spectrin): α-Spec<unspecified> PMID:9598333
- asp (abnormal spindle): asp<1> PMID:15242765; asp<unspecified> PMID:15242765; asp<DD4> PMID:15242765
- bam (bag of marbles): bam<1> PMID:7600970; bam<Δ86> PMID:7555720
- bgcn (benign gonial cell neoplasm): bgcn<1> PMID:10433830
- Cdk1 (Cyclin-dependent kinase 1): Cdk1<Y15F.βTub85D.GFP> (adult stage, male) PMID:27170181
- chb (chromosome bows): chb<6> (oogenesis) PMID:12538517
- CSN4 (COP9 signalosome subunit 4): CSN4<N> (germline clone) PMID:12737805
- CSN5 (COP9 signalosome subunit 5): CSN5<L4032> (germline clone, oogenesis) PMID:12737805
- Dhc64C (Dynein heavy chain 64C): Dhc64C<greco> (germline clone) PMID:11311168; Dhc64C<6-12> PMID:9199367; Dhc64C<3-2> PMID:9199367
- ecd (ecdysoneless): ecd<1> (heat sensitive) PMID:21423150
- EcR (Ecdysone receptor): EcR<A.hs> (heat sensitive) PMID:21423150; EcR<B1.hs> (heat sensitive) PMID:21423150
- hh (hedgehog): hh<hs.PI> PMID:11526072
- hts (hu li tai shao): hts<Δ3.Ovhts.otu.GFP(S65T)> PMID:17215303; hts<1> PMID:7555720; hts<ΔG> PMID:30559276; 6 more
- mago (mago nashi): mago<SHL1> (germline clone) PMID:17628520
- Myt1 (Myt1): Myt1<1> (adult stage, male) PMID:27170181
- nanos (nanos): nanos<18> PMID:9521895
- Ote (Otefin): Ote<B279> PMID:23806619; Ote<EMS> PMID:23806619
- otu (ovarian tumor): otu<13> PMID:9344535; otu<PΔ3> PMID:9344535; otu<11> PMID:7600970
- Rab11 (Rab11): Rab11<d04643> (germline clone) PMID:18355804; Rab11<e03152> (germline clone) PMID:18355804; Rab11<ETo3> (germline clone) PMID:18355804
- Raf (Raf oncogene): Raf<400B8> PMID:11048723
- Rbp9 (RNA-binding protein 9): Rbp9<Δ1> PMID:10082516
- stwl (stonewall): stwl<262708> (adult stage) PMID:11940096; stwl<02024> (adult stage) PMID:11940096
- tra (transformer): tra<4> PMID:9927588; tra<1> PMID:9927588

Further genes annotated to more specific terms (36):
- ACC (Acetyl-CoA carboxylase)
- ALiX (ALG-2 interacting protein X)
- aurB (aurora B)
- baz (bazooka)
- bru1 (bruno 1)
- Btk (Bruton tyrosine kinase)
- ctp (cut up)
- Cul2 (Cullin 2)
- Cul5 (Cullin 5)
- CycA (Cyclin A)
- dpp (decapentaplegic)
- eff (effete)
- fs(1)Yb (female sterile (1) Yb)
- how (held out wings)
- kel (kelch)
- Khc (Kinesin heavy chain)
- Klp61F (Kinesin-like protein at 61F)
- Lis-1 (Lissencephaly-1)
- loqs (loquacious)
- Nop60B (Nucleolar protein at 60B)
- Nup98-96 (Nucleoporin 98-96kD)
- ovo (ovo)
- Pcyt1 (Phosphocholine cytidylyltransferase 1)
- Phf7 (PHD finger protein 7)
- pum (pumilio)
- RpS2 (Ribosomal protein S2)
- Src64B (Src oncogene at 64B)
- Stat92E (Signal-transducer and activator of transcription protein at 92E)
- stet (stem cell tumor)
- stl (stall)
- tkv (thickveins)
- tsr (twinstar)
- vnc (variable nurse cells)
- vret (vreteno)
- Zfrp8 (Zinc finger protein RP-8)
- zpg (zero population growth)

Phenotype: fusome
Cytoplasmic membrane-rich zones found in developing germline stem cells and their progeny. A small spherical fusome (spectrosome) grows during germline stem cell formation into a large branched structure (polyfusome) that extends through the ring canals into every cyst cell in germarium region 2a. Once the germline cyst has stopped dividing, the fusome begins to break down, usually disappearing soon after the progeny of the germline stem cell leaves the germarium.
Identifier: FBbt:00004862
Parent terms: is a cell component; part of gonad
Child terms with annotated genes: polyfusome (1); stem cell fusome (3); spectrosome (26); male fusome (8); female fusome (20)
